Organism: Homo sapiens
Source: ChEA3 tissue library, ovary
Content: genes co-expressed with the factor in samples of this tissue

Co-expressed genes (300):
AFF4, PCGF5, IQGAP1, SOCS5, FBXL4, ESYT2, SH3GLB1, NEK7, OSMR, SERINC3, SERINC1, MCL1, PJA2, CNST, ZFR, GNS, MKLN1, ZNF451, MBNL2, PTPRG, NCOA1, FBXL3, ACSL4, RAB8B, TRIP12,
SKIC3, POT1, FHIP2A, GABPA, PANK3, LMAN1, LMBRD2, BNIP3L, LIFR, DCTN4, MORC3, AFTPH, TBC1D23, PARP4, TRAK2, PNRC1, PIK3CA, UBXN4, TTC3, ANO6, CCDC6, PPP1R15B, VPS13D, HS2ST1, FLNB,
LYSMD3, USP15, ZNF148, HIPK3, SCARB2, ZC3H11A, MAN2A1, MAN1A1, TBC1D15, SETX, ZMYM4, RLIM, BMPR2, CREBRF, ZEB2, ACTR2, DUSP1, EDEM3, RLF, AC013461.1, RICTOR, ERMAP, ZFAND5, FBXW11, LPP,
MACF1, HCFC2, YTHDF3, ME2, RASAL2, COPA, IL6ST, ZZZ3, SF3B1, ZNF189, TMX4, B3GNT2, DCAF6, CUL4B, SAMHD1, UBR3, BIRC6, KLF6, RBM27, ATP2B4, CD46, MAP3K5, PWWP2A, FOXN2, ZNF644,
SPART, FAM8A1, TCAF2P1, COG6, SNX13, SECISBP2L, TCAF1, PLA2G4A, WI2-1896O14.1, PAM, ZNF292, SOS2, LARP4, PTBP3, TMEM248, MYO9A, GPBP1L1, TMEM181, CAP1, DNAJC13, VPS13C, BBX, UHMK1, COPB2, EFCAB14,
TMED10, GASK1B, ARHGAP42, ZNF800, SLC46A3, PTGS2, UGP2, MTMR2, MANEA, PDCD4, RGL1, OXR1, EDEM1, CGGBP1, PRKAA1, RASA2, FAM20B, SGMS1, VCPIP1, MOB1A, CPM, DPYSL3, ZBTB41, EEA1, ATP11B,
CYP51A1P2, IREB2, BTAF1, SP3, PRKX, LHFPL2, SEC31A, MFSD6, RNF14, ICE1, MON2, CMAS, ZMYM2, PAPSS2, HSPE1P11, PLXDC2, TMEM200A, FOXO1, CDC14B, COG3, TRAPPC8, ANKIB1, ALDH3A2, SLC25A46, MIA3,
ZNF680, PKP2, CRYBG1, DENND4C, TAB3, DMXL1, CTNNB1, APPL2, MFN1, PDCD6IP, UBR1, FRYL, ZNF160, FLRT2, ARHGAP20, MBNL1, PSAP, LACC1, AIDA, FKBP5, CREB1, TRAPPC11, DIPK2A, PRKAR2B, PUM2,
PICALM, OSBPL8, ZNF322, ADAMTS1, DPP8, FOS, NAMPT, DHCR24, PHF10, ZFYVE16, MXI1, SPRED1, LRRC8C, FNDC3B, OCRL, SMIM14, KLHL4, FHOD3, PRRG1, PXYLP1, ATF6, ITFG1, STOM, SPHKAP, TMEM87A,
MED14, AKAP11, AZIN1, AGFG1, ZRANB1, ARRDC3, TMED5, UFL1, ASXL2, WAPL, CCNT2, ELK1, RHOU, ITPRID2, WDR48, KIDINS220, SLAIN2, ERGIC1, GAREM1, AHNAK, TFPI, KAT2B, MORF4L2, MYO1B, IBTK,
EGLN1, AREG, ARL5A, LTN1, ASCC3, MGARP, NR5A2, TNKS2, SCAMP1, PTPRK, FOSL2, RIOK3, JADE1, TRGV7, SLC25A36, ADAM10, CLOCK, WDR44, CDK17, GNAQ, SORBS2, USO1, JMJD1C, TNFSF11, NOBOX,
SLC30A9, ITSN2, BACH1, PIK3C2A, PEG3, IRAK3, ZMPSTE24, ARMC8, DDX6, TMEM164, CFAP97, RAB3GAP2, ARHGAP18, BLTP1, ITCH, WASHC4, RTL9, CSGALNACT1, NBR1, SSR1, RUNX2, SRPX, RIMOC1, OSBPL9, CDC42BPA

Transcription factor: ZBTB38 (zinc finger and BTB domain containing 38)
